# GOBP_PYRIMIDINE_NUCLEOSIDE_MONOPHOSPHATE_METABOLIC_PROCESS

Organism: Mus musculus
Source: MSigDB 2026.2.Mm, GO biological process

pyrimidine nucleoside monophosphate metabolic process

Members (28):
Cad, Cda, Dck, Dctd, Dhodh, Dpyd, Dpys, Dut, Nme1, Nme2, Nme3, Nt5c, Nt5c3, Nt5m, Rrm1, Rrm2, Shmt1, Tk1, Tymp, Tyms, Uck1, Uck2, Uckl1, Umps, Upb1,
Upp1, Upp2, Uprt

Exact source: GO:0009129
